Organism: Homo sapiens
Source: DisGeNET, all sources
Class: Disease or Syndrome

Score below 0.1, mostly text-mined (9):
ABO, FAS, FASLG, ATM, BTK, CD40, DNMT3B, ZBTB24, TNFSF13B

Disease: Humoral immunodeficiency
UMLS: C1399819
